Organism: Homo sapiens
Source: Harmonizome dataset COMPARTMENTS Text-mining Protein Localization Evidence Scores
Set type: cellular component
Association: protein-cellular component associations from automated text-mining of biomedical literature
Measurement: association by text-mining

Genes (39):
GLCE, HNF4A, NLK, TNIK, REEP5, MUC2, CCND1, CTNNBIP1, DDX5, SOX17, MSH3, IFT122, TFF3, JUP, SFRP1, CDC27, ALPI, FZD1, DVL1, MYC, CTNNB1, NCOR1, CDH1, CCND2, WNT1,
MSTN, APC, TJP2, KRT1, CDKN1A, LEF1, PPARD, WNT3A, TGFBR2, MKI67, MMP7, CD44, CREBBP, DSP

Gene set: beta-catenin-tcf7l2 complex
A protein complex that contains beta-catenin and TCF7L2 (TCF4), binds to the TCF DNA motif within a promoter element, and is involved in the regulation of WNT target gene transcription. (Gene Ontology, GO_0070369)
